Organism: Saccharomyces cerevisiae S288C
Source: Gene Ontology annotations
Aspect: molecular function
Evidence codes: IBA biological aspect of ancestor; IDA direct assay; IEA electronic annotation; IMP mutant phenotype; RCA reviewed computational analysis

Genes annotated directly (1):
- MET14: enables, IMP PMID:197388; IDA PMID:3019265; IEA; IBA; 3 more

GO term: adenylylsulfate kinase activity
Catalysis of the reaction: adenosine 5'-phosphosulfate + ATP = 3'-phosphoadenylyl sulfate + ADP + H+.
Identifier: GO:0004020
Synonyms: adenosine-5'-phosphosulfate 3'-phosphotransferase activity; adenosine-5'-phosphosulphate 3'-phosphotransferase activity; adenylyl-sulfate kinase activity; adenylyl-sulphate kinase activity
Parent terms: is a kinase activity; is a phosphotransferase activity, alcohol group as acceptor
